microRNA set: AC090421.1
Species: Homo sapiens
Database: miEAA, NPInter mature

microRNAs (1):
hsa-miR-106a-3p
